Organism: Homo sapiens
Source: miEAA, GO Annotations indirect mature

microRNAs (7):
hsa-miR-10b-5p, hsa-miR-192-5p, hsa-miR-215-5p, hsa-miR-3064-3p, hsa-miR-4715-3p, hsa-miR-605-5p, hsa-miR-95-5p

microRNA set: acid-thiol ligase activity (GO:0016878)
